Organism: Drosophila melanogaster
Source: FlyBase phenotype annotations (phenotypic class, or the anatomical structure affected)

Genes whose perturbation gives this phenotype (3):
- hh (hedgehog): hh<19> PMID:8951072
- SoxN (SoxNeuro): SoxN<U6-35> PMID:12183374; SoxN<GA1192> PMID:12183372
- brk (brinker): brk<E427> PMID:10727857

Further genes annotated to more specific terms (1):
- mid (midline)

Phenotype: neuroblast NB2-4
Neuroblast that delaminates at S4 and generates a contralaterally projecting motorneuron and approximately 8 local interneurons (Schmid et al., 1999). In the embryo, one of these cells can be found in each hemisegment from T1-A8 (Birkholz et al., 2013; Urbach et al., 2016). In the larva, it resumes proliferation in T2-A1 (Lacin and Truman, 2016). The neurons that develop from this neuroblast after larval hatching form postembryonic lineage 18 (Lacin and Truman, 2016).
Identifier: FBbt:00001411
Synonyms: lineage 18 neuroblast; lineage NB2-4 neuroblast; NB 18; neuroblast 18; neuroblast NB2-4
Parent terms: is a stage 4 neuroblast; is a segmentally-repeated neuroblast
Child terms with annotated genes: abdominal neuroblast NB2-4 (1)
